Organism: Canis lupus familiaris
Source: Gene Ontology annotations
Aspect: biological process
Evidence codes: IBA biological aspect of ancestor; IEA electronic annotation; ISS sequence or structural similarity

Genes annotated directly (7):
- ARHGEF2 (Rho/Rac guanine nucleotide exchange factor 2): involved in, IEA; ISS
- HSPD1 (heat shock protein family D (Hsp60) member 1): involved in, IBA
- LEP (leptin): involved in, IEA; ISS
- NOS2 (nitric oxide synthase 2): involved in, IEA; ISS
- TLR8 (toll like receptor 8): involved in, IBA; IEA
- TLR9 (toll like receptor 9): involved in, IBA; IEA
- TSLP (thymic stromal lymphopoietin): involved in, IBA; IEA

Genes annotated directly: involved in, IEA (43):
AIF1, AKIRIN2, CARD9, DHX35, DHX9, EREG, F2R, F2RL1, HMGB1, IFNG, IL16, IL17D, IL17F, IL1B, IL1RAP, IL6, IL6R, INAVA, ISL1, LBP, MAPK13, MAVS, MYD88, NLRP10, NOD2,
PLCG2, POU2F2, PYCARD, RIPK2, SELENOK, SETD4, SPHK2, SYK, TGFB1, TLR1, TLR2, TLR3, TLR4, TLR7, TNF, TRPV4, TWIST1, WNT5A

GO term: positive regulation of interleukin-6 production
Any process that activates or increases the frequency, rate, or extent of interleukin-6 production.
Identifier: GO:0032755
Synonyms: positive regulation of IL-6 production; up regulation of interleukin-6 production; up-regulation of interleukin-6 production; upregulation of interleukin-6 production
Parent terms: is a positive regulation of cytokine production; is a regulation of interleukin-6 production
Regulates: positively regulates interleukin-6 production
